Cutis gyrata-acanthosis nigricans-craniosynostosis syndrome
Homo sapiens, Orphanet rare diseases and associated genes

Cutis gyrata-acanthosis nigricans-craniosynostosis syndrome, also known as Beare-Stevenson syndrome (BSS), is a severe form of syndromic craniosynostosis, characterized by a variable degree of craniosynostosis, with cloverleaf skull reported in over 50% of cases, cutis gyrata, corduroy-like linear striations in the skin, acanthosis nigricans, skin tags, and choanal stenosis or atresia. Additional features include facial features similar to Crouzon disease, ear defects (conductive hearing loss, posteriorly angulated ears, stenotic auditory canals, preauricular furrows, and narrow ear canals), hirsutism, a prominent umbilical stump, and genitorurinary anomalies (anteriorly placed anus, hypoplasic labia, hypospadias). BSS is associated with a poor outcome as patients present an elevated risk for sudden death in their first year of life. Significant developmental delay and intellectual disability are observed in most patients who survive infancy.

Identifier: ORPHA:1555
Parent terms: is a Syndromic craniosynostosis; is a Multiple congenital anomalies/dysmorphic syndrome without intellectual disability; is a Other genetic dermis disorder; is a Genetic multiple congenital anomalies/dysmorphic syndrome without intellectual disability; is a Other dermis disorder

Associated genes (1):
- FGFR2 (fibroblast growth factor receptor 2): disease-causing germline mutation(s), PMID:20301628 PMID:21438135
